phosphatidylinositol-4,5-bisphosphate 3-kinase activity (GO:0046934)
Mus musculus, miEAA, GO Annotations indirect mature

microRNAs (30):
mmu-miR-1896, mmu-miR-105, mmu-miR-292a-3p, mmu-miR-1946a, mmu-miR-290a-3p, mmu-miR-212-5p, mmu-miR-5127, mmu-miR-467a-5p, mmu-miR-1971, mmu-miR-1981-5p, mmu-miR-466e-3p, mmu-miR-467g, mmu-miR-297b-3p, mmu-miR-129-5p, mmu-miR-466d-3p, mmu-miR-3087-3p, mmu-miR-1b-5p, mmu-miR-466f-3p, mmu-miR-466a-3p, mmu-miR-466p-3p, mmu-miR-466c-3p, mmu-miR-5125, mmu-miR-9-5p, mmu-miR-324-3p, mmu-miR-3470b,
mmu-miR-467f, mmu-miR-3110-5p, mmu-miR-466b-3p, mmu-miR-340-5p, mmu-miR-150-5p
